ZNF121 (zinc finger protein 121)
Homo sapiens, ChEA3 tissue library, liver

Content: genes co-expressed with the factor in samples of this tissue

Co-expressed genes (300):
BTK, SCLT1, RO60, GFI1B, CNNM2, KIAA1586, HMGB1, MPP1, SLC8A3, CEP44, CCDC18, SENP5, KLHL6, LANCL3, ARMC8, MTURN, STON2, MLLT3, PRKAR2B, SSX2IP, PAN3, GCSAML, GAB3, TEX9, MBNL1,
MIER1, EIF4E, DCUN1D1, CEP135, P2RX1, TBPL1, DCLRE1A, TADA2A, ZBTB34, RPSAP48, MOB1B, SENP7, CEP162, SECISBP2, SHOC2, HELB, MARCKSL1P2, SH3TC2, TRIM13, SLFN14, NPAT, H2BC21, CEP20, CRBN, MBD5,
BARD1, SRSF6, PHACTR1, HTN3, RABGAP1L, XK, CDKAL1, GRAP2, RGS6, KCNJ2, ACSBG1, MTHFD2L, NEUROD1, FOXP1, THUMPD1, C12orf76, LRRC69, ITGB3BP, TRAPPC3L, H3C10, DNM3, STXBP3, NEUROD2, CENPU, TET2,
POC1B, USP33, GRM6, DCP2, EFCAB13, LCOR, ASS1P1, SNAP23, ZFAND1, AC006509.7, AC006116.22, MED12L, AC000367.1, PRKCB, RNF168, F2RL3, AKAP19, ARHGEF9, H2AC6, ABRAXAS1, ARHGAP18, UIMC1, SVIP, TLK1, NCOA4,
LIMS1, CCDC7, TM6SF1, RPS6KA6, AP000705.8, TRAPPC2, PRR29, WHAMMP2, INKA1, PCGF5, MCTP1, WHAMMP3, RP11-628J14.1, ZNF367, CCT6A3P, H4C10P, HDIP1, SLC18A2, KCNRG, KIF2A, KCTD20, H1-6, STX7, ZMYM5, OR2W3,
RGS10, DIMT1, SMAD2, CFAP107, UBE2W, NFE2, SH3BGRL, ABCC4, MLH3, GP6, IPO11, PIP4K2A, PSTPIP2, RGS13, RP11-484L7.1, PTGES3L, JARID2, RAP2B, RP3-370M22.8, SLMAP, H2BC9, SCFD2, ZEB2, ZNF271P, LRBA,
ARHGAP15, PDCD10, TPP2, SMIM5, H4C8, TTC33, APLF, CD226, FAM30C, GUCY1B1, ENKUR, CCT6A2P, GSTM5, DGKG, GP9, MAX, BEND2, PCMTD1, MTRNR2L1, JAK2, NT5C3A, BANK1, CAVIN2, ST8SIA6, SSBP2,
PF4, ACRBP, SLA2, DCD, PPBPP2, FAM81B, AP4S1, CMAHP, TMEM40, ARMC3, RP11-179A10.2, EFHC2, YAF2, RP11-1180F24.1, PTCRA, HACD4, MOB1A, GNG11, AFG2A, FLJ42102, ING3, GLYATL1P1, PIP4P2, LGALS12, PDE6H,
MORC3, DDX11L1, RBM41, ALOX12, CMTM5, TNNC2, CCDC175, MAP3K7CL, MPIG6B, DYTN, CLK3P2, SH3BGRL2, RP11-142C4.5, AL356053.1, E2F6P4, MMS22L, STAU2, PELI2, OPA1, METTL21EP, PCNP, ENPP7P8, RNF138, NEK1, EAF2,
PTGS1, CXCR2P1, GP1BA, LRRCC1, CCP110, MAGOHB, CD84, RP11-44F14.1, LMOD3, GAPT, HNRNPA1P40, TRNT1, TUBB1, LY6G6F, TPTEP1, SPX, RRM2P3, AC007906.1, AGBL5, PTP4A2P2, SEC14L5, CLHC1, MPL, TREML1, ACCSL,
EPS15, ATAD2B, PXT1, ELMO1, PHKB, STMP1, ANKRD55, P2RY12, SKAP2, F13A1, ITGB3, CCNYL2, ZNF850, NPFFR1, SELP, FRMD3, CTD-3214H19.16, GATA1, ELOVL7, CCL5, AP003068.18, VN1R110P, CFAP161, RGS18, CENPC,
DAPP1, PPP1R12A, PRRG3, CAPZA2, NT5C3AP1, CATSPER1, GP5, TRBV7-5, RD3L, ZNF451, TLR5, CNST, LIN54, NEGR1, PRIMPOL, MEIS1, DDX18P1, TPT1P4, RP11-142C4.4, HBBP1, RARRES2P4, RP11-578F21.9, ARHGAP6, GNG8, NT5M
